# Bruck syndrome

Organism: Caenorhabditis elegans
Source: Alliance of Genome Resources disease annotations
Evidence codes: IEA electronic annotation

A syndrome characterized by a combination of multiple joint contractures and osteogenesis imperfecta.

Associated genes (1):
- let-268 (Procollagen-lysine,2-oxoglutarate 5-dioxygenase): implicated via orthology, IEA based on Plod2 (Mmu), plod2 (Dre)

Identifier: DOID:0060231
Synonyms: osteogenesis imperfecta with congenital joint contractures
Parent terms: is a arthrogryposis multiplex congenita; is a osteogenesis imperfecta; is a syndrome
